# regulation of programmed necrotic cell death

Organism: Danio rerio
Source: Gene Ontology annotations
Aspect: biological process
Evidence codes: IMP mutant phenotype

Any process that modulates the frequency, rate or extent of programmed necrotic cell death.

Genes annotated directly (1):
- tp63 (tumor protein p63): acts upstream of or within, IMP PMID:37070724

Further genes annotated to more specific terms (2):
spata2, adprs

Identifier: GO:0062098
Parent terms: is a regulation of programmed cell death
Regulates: regulates programmed necrotic cell death
Child terms with annotated genes: regulation of necroptotic process (2); negative regulation of programmed necrotic cell death (1)
